# base-excision repair (GO:0006284)

Organism: Caenorhabditis elegans
Source: WormEnrichr library GO Biological Process GeneRIF
Set type: genes linked to the term through PubMed papers that mention both

Genes (18):
dpy-28, dpy-26, spr-5, jmjd-5, smcl-1, rtel-1, wrn-1, fzy-1, helq-1, dpy-27, set-2, rad-51, san-1, rfs-1, fncm-1, lem-3, fcd-2, bub-3
